GO term: extrinsic component of synaptic vesicle membrane
Species: Macaca mulatta
Database: Gene Ontology annotations
Description: The component of the synaptic vesicle membrane consisting of gene products and protein complexes that are loosely bound to one of its surfaces, but not integrated into the hydrophobic region.
Identifier: GO:0098850
Parent terms: is a extrinsic component of organelle membrane; part of synaptic vesicle membrane
Aspect: cellular component
Evidence codes: IBA biological aspect of ancestor; IEA electronic annotation

Genes annotated directly (4):
- ATM (ATM serine/threonine kinase): is active in, IEA
- RPH3A (rabphilin 3A): is active in, IBA
- EPHX4 (epoxide hydrolase 4): is active in, IEA
- DOC2A (double C2 domain alpha): is active in, IBA
